ovarian dysgenesis 3
Homo sapiens, Alliance of Genome Resources disease annotations

A 46 XX gonadal dysgenesis that has material basis in homozygous mutation in the PSMC3IP gene on chromosome 17q12-q21.

Identifier: DOID:0080495
Synonyms: ODG3
Parent terms: is a autosomal recessive disease; is a 46 XX gonadal dysgenesis
Evidence codes: IAGP association of genotype and phenotype

Associated genes (1):
- PSMC3IP (PSMC3 interacting protein): implicated, IAGP
